GPM6B
Homo sapiens, Enrichr library huMAP

Set type: proteins that physically interact with the named protein or belong to its complex
Resource: http://proteincomplexes.org/

Genes (30):
AMPH, ATP4A, CALB2, CAMK2A, CAMK2B, CAMKV, CDH13, CNTN1, CRMP1, DCLK1, DPYSL2, DPYSL3, DPYSL5, EPB41L1, GNAO1, GNG2, GRIA2, H2BC13, HPCA, L1CAM, MAPT, NCALD, RAB3A, SNAP91, SNCB,
STX1B, STXBP1, SYN1, SYT1, VSNL1
